# Tonsil-L2-ITGAX ZEB2 Macrophages

Organism: Homo sapiens
Source: Enrichr library Azimuth 2023
Set type: marker genes of a cell type
Resource: https://azimuth.hubmapconsortium.org/

Genes (9):
PLA2G2D, TMEM51-AS1, SYPL2, PTPRF, SHE, RAB42, MIR34AHG, CSF3R, SDC3
